Gene list: TFAP2D human tf ARCHS4 coexpression
Species: Homo sapiens
Database: Enrichr library ARCHS4 TFs Coexp
Set type: genes whose expression correlates most with the named gene across public RNA-seq samples
Resource: http://amp.pharm.mssm.edu/archs4

Genes (299):
ABCC6P1, ABHD10, AC005229.7, AC007899.3, AC010091.1, AC011290.5, AC018641.7, AC021876.4, AC024060.1, AC024937.6, AC068279.3, AC108868.3, AC110615.1, AC124312.1, ACCSL, ACTL8, ADAD1, AL138706.1, ANKRD37, ARB2BP, ARL13B, ARMC2, ASF1A, AURKA, AURKC,
BANF2, BAZ1A, BCL2L10, BMP6, BOD1, BTG4, C11orf40, C19orf67, CCDC15, CCDC172, CCDC25, CCDC27, CCDC73, CCNB3, CCNP, CCZ1, CCZ1B, CD200R1L, CDH12P2, CDK7, CDRT4, CEACAM21, CFAP58, CFAP96, CGB2,
CIRSR, CLEC10A, CNBD1, CTAGE3P, CTD-2616J11.11, CTU1, DCC, DCDC2, DDX43, DEPDC7, DLGAP5, DMRTB1, DNMT1, DPPA3, DPPA3P2, DPPA5, DRC11, EBLN1, EFCAB14, EFCC1, EIF4E1B, EMX1, ENPP7P14, EZHIP, FAM13A,
FAM220A, FAM228A, FAM86FP, FAM90A2P, FBXO43, FBXW10B, FBXW12, FKBP6, FXYD4, GABRR2, GABRR3, GCM2, GDF9, GEMIN5, GGACT, GLDCP1, GLRX3P2, GNA11, GNA14, GNAQ, GNAT2, GOLGA2P8, GPR37, GTF2A1L, H1-1,
H1-8, HAUS4, HENMT1, HIC2, HLA-K, HMGB3P17, HNRNPA1P8, HNRNPA3P2, HPF1, HPSE2, HSF2BP, HSPE1P27, HYLS1, IGSF5, INSM1, IPO8, IQUB, IWS1, JARID2, KARS1P3, KCNN2, KCTD5, KHDC3L, KLF7P1, KPNA7,
LDHAL6A, LHX5, LINC00431, LRRC38, LRRIQ4, MAEL, MEIKIN, MICAL2, MINDY2, MIS18A, MIXL1, MKRN6P, MMGT1, MOS, MPHOSPH6, MTCO3P21, MTMR3, MTNR1B, MYCBP, MYLIP, NCAPD2P1, NEUROD4, NHLH1, NHP2P1, NKAIN1,
NLRP13, NLRP4, NLRP9, NNAT, NPM2, NUDT6, NUP210P3, OOEP, OOSP1, OOSP2, OR2A42, OR8G5, OTP, OTX2, PABPN1L, PADI6, PAIP1, PAPOLB, PCBP1, PCGF1, PCNA, PCP4L1, PDCL3, PDE8B, PDIK1L,
PKD1L3, PLAAT2, PPP1R8, PPP3CB, PPP4R1L, PRDX2P1, PRELID2, PREX2, PRKAR2A, PROSER1, PTTG1, RAB29, RADIL, RBM46, RBMX2, REC114, RIIAD1, RIOK1, RNF34, RP1-253B10.1, RP1-39G22.4, RP11-124L9.6, RP11-159H10.1, RP11-15H20.8, RP11-165N19.2,
RP11-21G15.1, RP11-310H4.6, RP11-33B1.1, RP11-341D18.2, RP11-347H15.3, RP11-382M14.1, RP11-420K14.1, RP11-536C10.12, RP11-609L3.1, RP11-638I8.1, RP11-76E16.2, RP11-79P5.10, RP13-492C18.2, RP13-685P2.8, RP3-454G6.2, RP3-468K18.7, RP3-477M7.5, RP5-1056L3.3, RP5-981L23.2, RPL12P35, RPL30P13, RPL36P2, RTP1, SAV1, SAXO1,
SH2D4A, SH2D4B, SIAH1, SKA2P1, SKP2, SLC38A8, SLC3A1, SLC4A7, SLC6A5, SNX16, SOHLH2, SPDYC, SPIC, SPIN2B, SPMIP4, STAG3, SUPT20H, SUPT20HL2, SVOPL, SYCP2, TACC3, TAF3, TAFA2, TAX1BP1, TCL1A,
TDRD1, TECTA, TENT4A, TIAM1, TLE1P1, TMEM114, TMEM252, TNFSF12-TNFSF13, TNXA, TOPAZ1, TPRXL, TRIM77, TRPC7, TUBA1C, TUBB7P, TUBB8, TUBB8B, TUBB8P10, TUBB8P11, TUBB8P6, TUBB8P7, TUBB8P8, TUBB8P9, TUBBP5, TUBG1P,
TULP3, UBE2Q2, UCMA, UNC13C, UNKL, USP2, VN1R85P, WEE2, ZAR1, ZAR1L, ZBTB49, ZC2HC1B, ZEB2P1, ZIM2, ZMYM6, ZNF215, ZNF718, ZNF840P, ZP1, ZP2, ZP4, ZSCAN12, ZSCAN32, ZSWIM3
